Organism: Rattus norvegicus
Source: Alliance of Genome Resources disease annotations
Evidence codes: IEA electronic annotation

Associated genes (1):
- Trpm4 (transient receptor potential cation channel, subfamily M, member 4): implicated via orthology, IEA based on TRPM4 (Hsa)

Disease: erythrokeratodermia variabilis et progressiva 6
An erythrokeratodermia variabilis that is characterized by erythematous hyperkeratotic plaques that develop within the first year of life, beginning on distal extremities and progressing to involve the face, wrists, and ankles, with sparing of volar surfaces and that has material basis in heterozygous mutation in the TRPM4 gene on chromosome 19q13.
Identifier: DOID:0080766
Synonyms: EKVP6
Parent terms: is a erythrokeratodermia variabilis; is a autosomal dominant disease
